eye photoreceptor cell development
Xenopus tropicalis, Gene Ontology annotations

Development of a photoreceptor, a sensory cell in the eye that reacts to the presence of light. They usually contain a pigment that undergoes a chemical change when light is absorbed, thus stimulating a nerve.

Identifier: GO:0042462
Parent terms: is a photoreceptor cell development; part of eye photoreceptor cell differentiation
Child terms with annotated genes: retinal rod cell development (2); retinal cone cell development (1)
Aspect: biological process
Evidence codes: IBA biological aspect of ancestor

Genes annotated directly (3):
- dzank1 (double zinc ribbon and ankyrin repeat domains 1): involved in, IBA
- poc5 (POC5 centriolar protein): involved in, IBA
- rdh13 (retinol dehydrogenase 13 (all-trans/9-cis)): involved in, IBA

Further genes annotated to more specific terms (3):
ush1c, rpgrip1, rpgrip1l
